microRNA set: mir-1263
Organism: Homo sapiens
Source: miEAA, miRBase Family precursor

microRNAs (1):
hsa-mir-1263
